# WAY-334614

Organism: Homo sapiens
Source: Probes & Drugs

Targets (4):
- MEN1 (menin 1): biochemical pActivity 4.55
- KMT2A (lysine methyltransferase 2A): biochemical pActivity 4.55
- ATM (ATM serine/threonine kinase): biochemical pActivity 4.65
- MAPT (microtubule associated protein tau): biochemical pActivity 5.6
